# immunodeficiency 118

Organism: Homo sapiens
Source: GenCC gene-disease validity submissions

Genes (1):
- MCTS1 (MCTS1 re-initiation and release factor): moderate (x-linked, Ambry Genetics); strong (x-linked, PanelApp Australia) PMID:37875108

Identifier: MONDO:0958030
